Organism: Mus musculus
Source: Gene Ontology annotations
Aspect: biological process
Evidence codes: IEA electronic annotation

Genes annotated directly (1):
- Tbxa2r (thromboxane A2 receptor): involved in, IEA

GO term: thromboxane A2 signaling pathway
A G protein-coupled receptor signaling pathway initiated by thromboxane A2 binding to its receptor on the surface of a target cell, and ending with the regulation of a downstream cellular process, e.g. transcription.
Identifier: GO:0038193
Synonyms: TXA(2) receptor signaling; TXA2 signaling
Parent terms: is a G protein-coupled receptor signaling pathway
